ITSN1
Homo sapiens, miEAA, NPInter mature

microRNAs (147):
hsa-miR-421, hsa-miR-30a-3p, hsa-miR-764, hsa-miR-31-3p, hsa-miR-548w, hsa-miR-3143, hsa-miR-4282, hsa-miR-654-3p, hsa-miR-214-5p, hsa-miR-187-3p, hsa-miR-548a-5p, hsa-miR-616-3p, hsa-miR-29a-3p, hsa-miR-411-3p, hsa-miR-380-3p, hsa-miR-548h-5p, hsa-miR-422a, hsa-miR-302f, hsa-miR-543, hsa-miR-4262, hsa-miR-3154, hsa-miR-1468-5p, hsa-miR-22-3p, hsa-miR-541-3p, hsa-miR-609,
hsa-miR-646, hsa-miR-195-3p, hsa-miR-527, hsa-miR-758-3p, hsa-miR-3133, hsa-miR-124-3p, hsa-miR-21-3p, hsa-miR-30c-1-3p, hsa-miR-1909-3p, hsa-miR-378d, hsa-miR-2117, hsa-miR-431-5p, hsa-miR-718, hsa-miR-122-3p, hsa-miR-130b-3p, hsa-miR-186-3p, hsa-miR-496, hsa-miR-1244, hsa-miR-934, hsa-miR-10b-3p, hsa-miR-3150a-3p, hsa-miR-378e, hsa-miR-876-3p, hsa-miR-577, hsa-miR-759,
hsa-miR-1293, hsa-miR-661, hsa-miR-518a-3p, hsa-miR-488-3p, hsa-miR-548n, hsa-miR-548c-3p, hsa-miR-578, hsa-miR-92b-3p, hsa-miR-10a-3p, hsa-miR-548u, hsa-miR-1207-3p, hsa-miR-378h, hsa-miR-520f-3p, hsa-miR-3128, hsa-miR-548i, hsa-miR-3190-5p, hsa-miR-516b-3p, hsa-miR-128-3p, hsa-miR-92a-2-5p, hsa-miR-3145-3p, hsa-miR-1225-3p, hsa-miR-378c, hsa-miR-3188, hsa-miR-548d-3p, hsa-miR-1284,
hsa-miR-4270, hsa-miR-3192-5p, hsa-miR-28-3p, hsa-miR-607, hsa-miR-140-3p, hsa-miR-516a-3p, hsa-miR-1298-5p, hsa-miR-181b-5p, hsa-miR-555, hsa-miR-492, hsa-miR-155-3p, hsa-miR-30e-3p, hsa-miR-378b, hsa-miR-375-3p, hsa-miR-3162-5p, hsa-miR-378a-5p, hsa-miR-1205, hsa-miR-1265, hsa-miR-19a-3p, hsa-miR-24-2-5p, hsa-miR-485-3p, hsa-miR-181d-5p, hsa-miR-27b-3p, hsa-miR-875-3p, hsa-miR-624-3p,
hsa-miR-378f, hsa-miR-494-3p, hsa-miR-101-3p, hsa-miR-490-3p, hsa-miR-106a-3p, hsa-miR-559, hsa-miR-3144-3p, hsa-miR-548b-3p, hsa-miR-487b-3p, hsa-miR-27a-3p, hsa-miR-486-3p, hsa-miR-4311, hsa-miR-3161, hsa-miR-589-3p, hsa-miR-379-3p, hsa-miR-16-2-3p, hsa-miR-105-3p, hsa-miR-3163, hsa-miR-3118, hsa-miR-30d-3p, hsa-miR-651-5p, hsa-miR-3171, hsa-miR-1236-3p, hsa-miR-181c-3p, hsa-miR-30b-3p,
hsa-miR-212-3p, hsa-miR-3148, hsa-miR-378i, hsa-miR-1268a, hsa-miR-92a-1-5p, hsa-miR-4252, hsa-miR-338-3p, hsa-miR-708-3p, hsa-miR-217-5p, hsa-miR-1321, hsa-miR-132-3p, hsa-miR-181a-3p, hsa-miR-1264, hsa-miR-576-3p, hsa-miR-19b-1-5p, hsa-miR-4318, hsa-miR-590-3p, hsa-miR-3175, hsa-miR-30c-2-3p, hsa-miR-448, hsa-miR-548j-5p, hsa-miR-221-3p
